microRNA set: TGF-beta receptor signaling activates SMADs
Species: Homo sapiens
Database: miEAA, miRPathDB Reactome mature

microRNAs (48):
- hsa-miR-424-5p
- hsa-miR-33a-3p
- hsa-miR-17-5p
- hsa-miR-519a-3p
- hsa-miR-205-5p
- hsa-miR-106a-5p
- hsa-miR-20a-5p
- hsa-miR-574-3p
- hsa-miR-195-5p
- hsa-miR-154-5p
- hsa-miR-15b-5p
- hsa-miR-4799-5p
- hsa-miR-199a-5p
- hsa-miR-503-3p
- hsa-miR-4295
- hsa-miR-185-5p
- hsa-miR-16-5p
- hsa-miR-203a-3p
- hsa-miR-103a-3p
- hsa-miR-6822-5p
- hsa-miR-301b-3p
- hsa-miR-519b-3p
- hsa-miR-615-3p
- hsa-miR-3666
- hsa-miR-6750-5p
- hsa-miR-519c-3p
- hsa-miR-29b-1-5p
- hsa-miR-374b-5p
- hsa-miR-301a-3p
- hsa-miR-15a-5p
- hsa-miR-18a-5p
- hsa-miR-100-5p
- hsa-miR-145-5p
- hsa-miR-488-3p
- hsa-miR-653-5p
- hsa-miR-590-5p
- hsa-miR-7973
- hsa-miR-140-5p
- hsa-miR-146a-5p
- hsa-miR-454-3p
- hsa-miR-376c-3p
- hsa-miR-497-5p
- hsa-miR-4643
- hsa-miR-130b-3p
- hsa-miR-760
- hsa-miR-323a-3p
- hsa-miR-6716-5p
- hsa-miR-130a-3p
